hsd17b10
Homo sapiens, Harmonizome dataset GeneRIF Biological Term Annotations

hydroxysteroid (17-beta) dehydrogenase 10. This gene encodes 3-hydroxyacyl-CoA dehydrogenase type II, a member of the short-chain dehydrogenase/reductase superfamily. The gene product is a mitochondrial protein that catalyzes the oxidation of a wide variety of fatty acids and steroids, and is a subunit of mitochondrial ribonuclease P, which is involved in tRNA maturation. The protein has been implicated in the development of Alzheimer disease, and mutations in the gene are the cause of 17beta-hydroxysteroid dehydrogenase type 10 (HSD10) deficiency. Several alternatively spliced transcript variants have been identified, but the full-length nature of only two transcript variants has been determined. [provided by RefSeq, Aug 2014] (NCBI Entrez Gene Database, 3028)

Set type: biological term
Association: gene-biological term associations from literature-supported statements describing functions of genes
Measurement: association by literature curation

Genes (6):
- AKR1C2 (aldo-keto reductase family 1 member C2)
- AKR1C3 (aldo-keto reductase family 1 member C3)
- CEBPB (CCAAT enhancer binding protein beta)
- HSD17B10 (hydroxysteroid 17-beta dehydrogenase 10)
- HUWE1 (HECT, UBA and WWE domain containing E3 ubiquitin protein ligase 1)
- SRD5A1 (steroid 5 alpha-reductase 1)
